Organism: Bos taurus
Source: Gene Ontology annotations
Aspect: biological process
Evidence codes: IEA electronic annotation

Genes annotated directly (1):
- TASL (TLR adaptor interacting with endolysosomal SLC15A4): involved in, IEA

Further genes annotated to more specific terms (17):
GPS2, PDPK1, CACTIN, TGFB1, NFKBIL1, IRF1, IRAK3, GPR108, LGR4, CCDC134, IRF7, ARRB2, OTUD4, HSP90B1, TYRO3, SARM1, LRRC14

GO term: regulation of toll-like receptor signaling pathway
Any process that modulates the frequency, rate, or extent of toll-like receptor signaling pathway.
Identifier: GO:0034121
Synonyms: regulation of TLR signaling pathway; regulation of toll-like receptor signalling pathway
Parent terms: is a regulation of pattern recognition receptor signaling pathway
Regulates: regulates toll-like receptor signaling pathway
Child terms with annotated genes: negative regulation of toll-like receptor signaling pathway (13); positive regulation of toll-like receptor signaling pathway (2); regulation of MyD88-dependent toll-like receptor signaling pathway (4); regulation of MyD88-independent toll-like receptor signaling pathway (2)
